Compound: N-Acetyl-L-cysteine
Species: Homo sapiens
Database: DSigDB
Evidence: ChEMBL activity

Targets (1):
- KDM4E (lysine demethylase 4E): Potency 25118.9 nM
